Relations of Homo sapiens KDM6B in curated interaction databases, through Pathway Commons

KDM6B interacts with ACACA (BioGRID) [PMID 30224337]; ACAT2 (BioGRID) [PMID 30224337]; AHCYL1 (BioGRID) [PMID 30224337]; AKAP8 (BioGRID) [PMID 30224337]; ANKFY1 (BioGRID) [PMID 30224337]; ASH2L (BioGRID) [PMID 17825402]; CBX1 (IntAct/BioGRID) [PMID 26496610]; CBX3 (BioGRID) [PMID 30224337]; CORO1A (BioGRID) [PMID 30224337]; CREBBP (BioGRID) [PMID 32238831]; CRKL (BioGRID) [PMID 30224337]; CSNK2B (IntAct/BioGRID) [PMID 21900206]; DCAF7 (BioGRID) [PMID 30224337]; DDX20 (BioGRID) [PMID 30224337]; DNAJA1 (BioGRID) [PMID 30224337]; DNAJA2 (BioGRID) [PMID 30224337]; DNPEP (BioGRID) [PMID 30224337]; EEF1D (BioGRID) [PMID 30224337]; ESR1 (IntAct) [PMID 21841772]; FARSA (BioGRID) [PMID 30224337]; FKBP5 (BioGRID) [PMID 30224337]; FLAD1 (BioGRID) [PMID 30224337]; FLNA (BioGRID) [PMID 30224337]; GANAB (BioGRID) [PMID 30224337]; GART (BioGRID) [PMID 30224337].
KDM6B interacts with GEMIN4 (BioGRID) [PMID 30224337]; GEMIN5 (BioGRID) [PMID 30224337]; GMPS (BioGRID) [PMID 30224337]; GSTP1 (BioGRID) [PMID 30224337]; H1-2 (IntAct/BioGRID) [PMID 30021884]; H2BC21 (BioGRID) [PMID 35271311]; H3C1 (BioGRID) [PMID 17713478]; H3C10 (BioGRID) [PMID 17713478]; H3C11 (BioGRID) [PMID 17713478]; H3C12 (BioGRID) [PMID 17713478]; H3C2 (BioGRID) [PMID 17713478]; H3C3 (BioGRID) [PMID 17713478]; H3C4 (BioGRID) [PMID 17713478]; H3C6 (BioGRID) [PMID 17713478]; H3C7 (BioGRID) [PMID 17713478]; H3C8 (BioGRID) [PMID 17713478]; IMPDH1 (BioGRID) [PMID 30224337]; ITCH (BioGRID) [PMID 30224337]; KARS1 (BioGRID) [PMID 30224337]; KDM7A (IntAct/BioGRID) [PMID 24981860, 30224337]; KIF5B (BioGRID) [PMID 30224337]; KLF4 (IntAct/DIP) [PMID 22801502]; KPNA1 (BioGRID) [PMID 30224337]; KRT17 (BioGRID) [PMID 30224337]; MAU2 (BioGRID) [PMID 30224337, 31010829].
KDM6B interacts with MCMBP (BioGRID) [PMID 30224337]; NAGK (BioGRID) [PMID 30224337]; NEDD4 (BioGRID) [PMID 30224337]; NIPBL (BioGRID) [PMID 30224337]; NUDC (BioGRID) [PMID 30224337]; PCID2 (BioGRID) [PMID 30224337]; PDIA6 (BioGRID) [PMID 30224337]; PFN2 (IntAct/BioGRID) [PMID 24981860]; PNMA2 (BioGRID) [PMID 30224337]; PRMT2 (IntAct/BioGRID) [PMID 30224337, 35914814]; PSMA1 (BioGRID) [PMID 30224337]; PSMC1 (BioGRID) [PMID 30224337]; PSMC3 (BioGRID) [PMID 30224337]; PSMC4 (BioGRID) [PMID 30224337]; PSMC6 (BioGRID) [PMID 30224337]; PYCR3 (BioGRID) [PMID 30224337]; RAE1 (BioGRID) [PMID 30224337]; RBBP5 (BioGRID) [PMID 17825402]; RPIA (BioGRID) [PMID 30224337]; RPS27 (BioGRID) [PMID 30224337]; RPS27L (BioGRID) [PMID 30224337]; SLFN11 (BioGRID) [PMID 30224337]; SLFN13 (BioGRID) [PMID 30224337]; SMAD1 (BioGRID) [PMID 20667911]; SMAD2 (BioGRID) [PMID 20571128].
KDM6B interacts with SMAD3 (BioGRID) [PMID 20571128]; SMAD4 (BioGRID) [PMID 20667911]; SNRPD1 (BioGRID) [PMID 30224337]; SOX2 (IntAct/DIP) [PMID 22801502]; SRGAP2 (BioGRID) [PMID 30224337]; SSRP1 (BioGRID) [PMID 35271311]; STAT5B (BioGRID) [PMID 30224337]; TDG (BioGRID) [PMID 26544625]; TIPRL (BioGRID) [PMID 30224337]; TK1 (IntAct/BioGRID) [PMID 21900206]; TNPO1 (BioGRID) [PMID 30224337]; TOP3B (BioGRID) [PMID 35748872]; TPM3 (BioGRID) [PMID 30224337]; TRIM25 (BioGRID) [PMID 29117863]; TRNAU1AP (BioGRID) [PMID 30224337]; TUBG1 (BioGRID) [PMID 30224337]; UBQLN1 (BioGRID) [PMID 30224337]; USP24 (BioGRID) [PMID 30224337]; USP47 (BioGRID) [PMID 30224337]; USP7 (BioGRID) [PMID 30224337, 33768140]; USP9X (BioGRID) [PMID 30224337]; VARS1 (BioGRID) [PMID 30224337]; VAV1 (BioGRID) [PMID 30224337]; VIRMA (BioGRID) [PMID 29507755]; WAS (BioGRID) [PMID 20574068].
KDM6B interacts with WDR5 (BioGRID) [PMID 17825402]; WDR6 (BioGRID) [PMID 30224337]; WDR77 (BioGRID) [PMID 30224337]; XPO5 (BioGRID) [PMID 30224337].
KDM6B is in a complex with ASH2L (CORUM) [PMID 17825402]; RBBP5 (CORUM) [PMID 17825402]; WDR5 (CORUM) [PMID 17825402].